# optomotor response

Organism: Drosophila melanogaster
Source: Gene Ontology annotations
Aspect: biological process
Evidence codes: IMP mutant phenotype

Eye, head or whole body movements that help to compensate movements of the environment in order to stabilize its image on the retina. In the case of whole body movements, these motor actions may also stabilize a locomotor course in response to some disturbance. Examples include: the optokinetic reflex, which allows human eyes to follow objects in motion while the head remains stationary reflex; the optomotor responses of flying insects and swimming fish.

Genes annotated directly (4):
- Ih (I[[h]] channel): involved in, IMP PMID:25831426
- Syn (Synapsin): involved in, IMP PMID:15255973
- ninaE (neither inactivation nor afterpotential E): involved in, IMP PMID:19303299
- Ekar (Eye-enriched kainate receptor): involved in, IMP PMID:25831426

Identifier: GO:0071632
Parent terms: is a optokinetic behavior
